URE2 (glutathione peroxidase)
Saccharomyces cerevisiae, TFLink, small- and large-scale evidence

Targets (9):
- DAL80 (Dal80p)
- BAT2 (branched-chain-amino-acid transaminase BAT2)
- CIT2 (citrate (Si)-synthase CIT2)
- GAP1 (amino acid permease GAP1)
- CAR1 (arginase)
- GLN1 (glutamate--ammonia ligase)
- GDH2 (glutamate dehydrogenase (NAD(+)))
- DAL5 (allantoate permease)
- CPS1 (Gly-Xaa carboxypeptidase)
